Gene set: transductions
Species: Homo sapiens
Database: Harmonizome dataset GeneRIF Biological Term Annotations
Set type: biological term
Association: gene-biological term associations from literature-supported statements describing functions of genes
Measurement: association by literature curation

Genes (9):
- ADORA2A (adenosine A2a receptor)
- CRK (CRK proto-oncogene, adaptor protein)
- ESR2 (estrogen receptor 2)
- ITPRID2 (ITPR interacting domain containing 2)
- MET (MET proto-oncogene, receptor tyrosine kinase)
- NCOA2 (nuclear receptor coactivator 2)
- NCOA3 (nuclear receptor coactivator 3)
- PXN (paxillin)
- SRC (SRC proto-oncogene, non-receptor tyrosine kinase)
